Gene list: high vocal center
Species: Homo sapiens
Database: Harmonizome dataset TISSUES Text-mining Tissue Protein Expression Evidence Scores
Description: HVC is a nucleus in the brain of the songbirds (order passeriformes) necessary for both the learning and the production of bird song. It is located in the lateral caudal nidopallium and has projections to both the direct and the anterior forebrain pathways. (BRENDA Tissue and Enzyme Source Ontology, BTO_0003390)
Set type: tissue
Association: protein-tissue associations from automated text-mining of biomedical literature
Measurement: association by text-mining

Genes (89):
- MEA1 (male-enhanced antigen 1)
- SCAMP1 (secretory carrier membrane protein 1)
- RPL37 (ribosomal protein L37)
- FOS (Fos proto-oncogene, AP-1 transcription factor subunit)
- AR (androgen receptor)
- RAF1 (Raf-1 proto-oncogene, serine/threonine kinase)
- BDNF (brain derived neurotrophic factor)
- DCX (doublecortin)
- PVALB (parvalbumin)
- MARCKS (myristoylated alanine rich protein kinase C substrate)
- CCNL1 (cyclin L1)
- CAPS2 (calcyphosine 2)
- SOS1 (SOS Ras/Rac guanine nucleotide exchange factor 1)
- SNX2 (sorting nexin 2)
- MAP4 (microtubule associated protein 4)
- ZNHIT2 (zinc finger HIT-type containing 2)
- MAP2 (microtubule associated protein 2)
- SYNPR (synaptoporin)
- CALB1 (calbindin 1)
- ESR1 (estrogen receptor 1)
- CDH7 (cadherin 7)
- TXNL4B (thioredoxin like 4B)
- CHN1 (chimerin 1)
- CDH19 (cadherin 19)
- CHAT (choline O-acetyltransferase)
- IGLV3-10 (immunoglobulin lambda variable 3-10)
- MAPT (microtubule associated protein tau)
- CAMK2G (calcium/calmodulin dependent protein kinase II gamma)
- TH (tyrosine hydroxylase)
- ACHE (acetylcholinesterase (Yt blood group))
- EIF4G2 (eukaryotic translation initiation factor 4 gamma 2)
- ERAS (ES cell expressed Ras)
- GAP43 (growth associated protein 43)
- VPS72 (vacuolar protein sorting 72 homolog)
- HSD17B4 (hydroxysteroid 17-beta dehydrogenase 4)
- EGR1 (early growth response 1)
- RAN (RAN, member RAS oncogene family)
- DPYSL3 (dihydropyrimidinase like 3)
- NPS (neuropeptide S)
- PSENEN (presenilin enhancer, gamma-secretase subunit)
- SLC30A8 (solute carrier family 30 member 8)
- MPST (mercaptopyruvate sulfurtransferase)
- CALB2 (calbindin 2)
- ATP5PO (ATP synthase peripheral stalk subunit OSCP)
- SNAP25 (synaptosome associated protein 25)
- CAMK2A (calcium/calmodulin dependent protein kinase II alpha)
- SLC25A19 (solute carrier family 25 member 19)
- GRIN2B (glutamate ionotropic receptor NMDA type subunit 2B)
- BOC (BOC cell adhesion associated, oncogene regulated)
- CDH4 (cadherin 4)
- CTNNBIP1 (catenin beta interacting protein 1)
- EXTL3 (exostosin like glycosyltransferase 3)
- RBFOX3 (RNA binding fox-1 homolog 3)
- EMX1 (empty spiracles homeobox 1)
- RELN (reelin)
- NCAM1 (neural cell adhesion molecule 1)
- GRHL1 (grainyhead like transcription factor 1)
- NUMBL (NUMB like endocytic adaptor protein)
- TBR1 (T-box brain transcription factor 1)
- GABBR1 (gamma-aminobutyric acid type B receptor subunit 1)
- IFNL3 (interferon lambda 3)
- GRIN2A (glutamate ionotropic receptor NMDA type subunit 2A)
- SGPL1 (sphingosine-1-phosphate lyase 1)
- CLEC3B (C-type lectin domain family 3 member B)
- ESR2 (estrogen receptor 2)
- NRGN (neurogranin)
- CBS (cystathionine beta-synthase)
- UROD (uroporphyrinogen decarboxylase)
- KRAS (KRas proto-oncogene, GTPase)
- NRCAM (neuronal cell adhesion molecule)
- FLNC (filamin C)
- PPP1R1B (protein phosphatase 1 regulatory inhibitor subunit 1B)
- SLC16A4 (solute carrier family 16 member 4)
- RAB27A (RAB27A, member RAS oncogene family)
- GRIK1 (glutamate ionotropic receptor kainate type subunit 1)
- CAMK2B (calcium/calmodulin dependent protein kinase II beta)
- CTH (cystathionine gamma-lyase)
- PORCN (porcupine O-acyltransferase)
- MAP2K1 (mitogen-activated protein kinase kinase 1)
- ACKR5 (atypical chemokine receptor 5)
- VLDLR (very low density lipoprotein receptor)
- RASA1 (RAS p21 protein activator 1)
- NEFM (neurofilament medium chain)
- EPHX1 (epoxide hydrolase 1)
- PER3 (period circadian regulator 3)
- RALA (RAS like proto-oncogene A)
- CALM2 (calmodulin 2)
- CALM3 (calmodulin 3)
- CALM1 (calmodulin 1)
